# AFAP1-AS1 (AFAP1 antisense RNA 1)

Organism: Homo sapiens
Source: LncTarD

Positively regulated targets (25):
- AKT1 (AKT serine/threonine kinase 1): Gastric cancer, cell proliferation(+);apoptosis process(-); PMID 28451917
- E2F3 (E2F transcription factor 3): Hirschsprung's disease, ceRNA(miR-195), cancer progression(+);cell proliferation(+);cell migration(+); PMID 32959905
- EGFR (epidermal growth factor receptor): Pancreatic cancer, ceRNA(miR-146b-5p), cell proliferation(+);chemoresistance(+); PMID 30206930
- ERBB2 (erb-b2 receptor tyrosine kinase 2): Breast cancer, interact with protein, chemoresistance(+); PMID 32020881
- FGF7 (fibroblast growth factor 7): Gastric cancer, ceRNA(miR-155-5p), cell proliferation(+);cell migration(+);cell invasion(+); PMID 32051698
- FOSL2 (FOS like 2, AP-1 transcription factor subunit): Nasopharynx carcinoma, ceRNA(miR-423-5p), cell metastasis(+);cell migration(+);cell invasion(+); PMID 30326930
- HDGF (heparin binding growth factor): Lung cancer, ceRNA(miR-545-3p), cell proliferation(+);cell migration(+);cell invasion(+);apoptosis process(-); PMID 33290312
- IGF1R (insulin like growth factor 1 receptor): Pancreatic cancer, ceRNA(miR-133a), cell proliferation(-);cell invasion(-);cell migration(-);apoptosis process(+);tumor growth(+); Pancreatic cancer, ceRNA(miR-133a), cell growth(+);cell invasion(+); PMID 30300116
- IRF7 (interferon regulatory factor 7): Non-small cell lung cancer, cell migration(+);cell invasion(+); PMID 30278439
- LASP1 (LIM and SH3 protein 1): Nasopharynx carcinoma, ceRNA(miR-423-5p), cell metastasis(+);cell migration(+);cell invasion(+); Cervical cancer, cell migration(+);cell invasion(+); PMID 30326930, 30816545
- MMP2 (matrix metallopeptidase 2): Cholangiocarcinoma, cell growth(+);cell invasion(+); PMID 28535506
- MMP9 (matrix metallopeptidase 9): Cholangiocarcinoma, cell growth(+);cell invasion(+); PMID 28535506
- NUDT1 (nudix hydrolase 1): Triple-negative breast cancer, ceRNA(miR-145), cell proliferation(+);cell invasion(+); PMID 32376943
- RAB11B (RAB11B, member RAS oncogene family): Nasopharynx carcinoma, ceRNA(miR-423-5p), cell metastasis(+);cell migration(+);cell invasion(+); PMID 30326930
- RAB1B (RAB1B, member RAS oncogene family): Cervical cancer, cell migration(+);cell invasion(+); PMID 30816545
- RAI14 (retinoic acid induced 14): Melanoma, ceRNA(miR-653-5p), tumor growth(+);cancer progression(+); PMID 32228518
- RAP1B (RAP1B, member of RAS oncogene family): Hirschsprung's disease, ceRNA(miR-181a), tumorigenesis(+);cancer progression(+); PMID 28924375
- RHOC (ras homolog family member C): Oral squamous cell carcinoma, cell proliferation(+);cell invasion(+); Oral squamous cell carcinoma, cell proliferation(+);cell invasion(+);cell migration(+); Osteosarcoma, tumorigenesis(+);epithelial to mesenchymal transition(+);apoptosis process(-);cell cycle(+);cell growth(+);cell migration(+);cell invasion(+); PMID 31875436, 31443665
- ROCK1 (Rho associated coiled-coil containing protein kinase 1): Osteosarcoma, tumorigenesis(+);epithelial to mesenchymal transition(+);apoptosis process(-);cell cycle(+);cell growth(+);cell migration(+);cell invasion(+); PMID 31443665
- SMAD5 (SMAD family member 5): Degenerative calcific aortic valve disease, ceRNA(miR-155), cell differentiation(+); PMID 31945413
- STAT3 (signal transducer and activator of transcription 3): Endometriosis, ceRNA(miR-424-5p), cell proliferation(+);apoptosis process(-); PMID 33949053
- TCF4 (transcription factor 4): Osteosarcoma, ceRNA(miR-4695-5p), WNT/beta-catenin signaling pathway(+);cell proliferation(-);cell invasion(-); PMID 29901121
- VEGFA (vascular endothelial growth factor A): Endometrial cancer, ceRNA(miR-545-3p), cell proliferation(+);cell migration(+);cell invasion(+);angiogenesis(+); PMID 32504788
- VEGFC (vascular endothelial growth factor C): Cervical cancer, ceRNA(miR-27b-3p), cell stemness(-); PMID 34334630
- ZEB1 (zinc finger E-box binding homeobox 1): Endometriosis, cell growth(+);epithelial to mesenchymal transition(+); PMID 30506548

Negatively regulated targets (14):
- ARHGDIA (Rho GDP dissociation inhibitor alpha): Oral squamous cell carcinoma, cell proliferation(+);cell invasion(+); Cervical cancer, cell migration(+);cell invasion(+); PMID 31875436, 30816545
- CDH1 (cadherin 1): Gallbladder cancer, cell proliferation(+);cell invasion(+);epithelial to mesenchymal transition(+); PMID 27810781
- CDKN1A (cyclin dependent kinase inhibitor 1A): Non-small cell lung cancer, epigenetic regulation, cell proliferation(+);prognosis(-); PMID 29793547
- DUSP5 (dual specificity phosphatase 5): Pre-eclampsia, cell migration(+);cell invasion(+);cell proliferation(+); PMID 34192359
- HBP1 (HMG-box transcription factor 1): Non-small cell lung cancer, cell proliferation(+);cell invasion(+);apoptosis process(-);tumorigenesis(+); PMID 31069893
- miR-512-3p: Prostate cancer, sponge, cell proliferation(+);cell invasion(+);cell migration(+); PMID 31669642
- MIR195 (microRNA 195): Triple-negative breast cancer, sponge, cell proliferation(+);cell invasion(+);cell migration(+); PMID 34289449
- PFN1 (profilin 1): Oral squamous cell carcinoma, cell proliferation(+);cell invasion(+); Oral squamous cell carcinoma, cell proliferation(+);cell invasion(+);cell migration(+); Cervical cancer, cell migration(+);cell invasion(+); PMID 31875436, 30816545
- PTEN (phosphatase and tensin homolog): Gastric cancer, cell proliferation(+);apoptosis process(-); Clear cell renal cell carcinoma, cell proliferation(+);cell invasion(+);cell migration(+);epithelial to mesenchymal transition(+); PMID 28451917, 30832752
- RAB10 (RAB10, member RAS oncogene family): Oral squamous cell carcinoma, cell proliferation(+);cell invasion(+); Oral squamous cell carcinoma, cell proliferation(+);cell invasion(+);cell migration(+); PMID 31875436
- RAB11A (RAB11A, member RAS oncogene family): Cervical cancer, cell migration(+);cell invasion(+); PMID 30816545
- RBM5 (RNA binding motif protein 5): Prostate cancer, interact with protein, cell proliferation(+);cell metastasis(+);cell invasion(+); PMID 31081081
- RhoGD: Oral squamous cell carcinoma, cell proliferation(+);cell invasion(+);cell migration(+); PMID 31875436
- VIM (vimentin): Gallbladder cancer, cell proliferation(+);cell invasion(+);epithelial to mesenchymal transition(+); PMID 27810781

Targets reported both ways (4):
- RHOA (ras homolog family member A): Hepatocellular carcinoma, cell proliferation(+);cell invasion(+);prognosis(-); Oral squamous cell carcinoma, cell proliferation(+);cell invasion(+); Oral squamous cell carcinoma, cell proliferation(+);cell invasion(+);cell migration(+); PMID 26892468, 31875436
- AFAP1 (actin filament associated protein 1): Non-small cell lung cancer, cell migration(+); Nasopharynx carcinoma, cell invasion(+);cell metastasis(+); Lung cancer, cell invasion(+);cell metastasis(+); Oral squamous cell carcinoma, cell proliferation(+);cell invasion(+); Oral squamous cell carcinoma, cell proliferation(+);cell invasion(+);cell migration(+); PMID 30293090, 26246469, 26245991, 31875436
- RAC2 (Rac family small GTPase 2): Hepatocellular carcinoma, cell proliferation(+);cell invasion(+);prognosis(-); Oral squamous cell carcinoma, cell proliferation(+);cell invasion(+); Oral squamous cell carcinoma, cell proliferation(+);cell invasion(+);cell migration(+); Cervical cancer, cell migration(+);cell invasion(+); PMID 26892468, 31875436, 30816545
- TWIST1 (twist family bHLH transcription factor 1): Gallbladder cancer, cell proliferation(+);cell invasion(+);epithelial to mesenchymal transition(+); Osteosarcoma, tumorigenesis(+);epithelial to mesenchymal transition(+);apoptosis process(-);cell cycle(+);cell growth(+);cell migration(+);cell invasion(+); PMID 27810781, 31443665

Targets, other relation (2):
- KAT2B (lysine acetyltransferase 2B): Nasopharynx carcinoma, transcriptional regulation, tumorigenesis(+);cell proliferation(+); PMID 33330099
- TIF1ª┴: Nasopharynx carcinoma, transcriptional regulation, tumorigenesis(+); PMID 33330099
